# negative regulation of platelet aggregation

Organism: Rattus norvegicus
Source: Gene Ontology annotations
Aspect: biological process
Evidence codes: IBA biological aspect of ancestor; IEA electronic annotation; ISO sequence orthology; ISS sequence or structural similarity

Any process that decreases the rate, frequency or extent of platelet aggregation. Platelet aggregation is the adhesion of one platelet to one or more other platelets via adhesion molecules.

Genes annotated directly (11):
- Alox12 (arachidonate 12-lipoxygenase, 12S type): involved in, ISS; IEA; ISO
- Serpine2 (serpin family E member 2): involved in, ISO
- Ubash3b (ubiquitin associated and SH3 domain containing, B): acts upstream of or within, ISO
- Adamts18 (ADAM metallopeptidase with thrombospondin type 1 motif, 18): acts upstream of or within, ISO | involved in, IEA
- Cd9 (CD9 molecule): involved in, ISS; IEA; ISO
- Prkcd (protein kinase C, delta): involved in, ISS; ISO
- Prkg1 (protein kinase cGMP-dependent 1): involved in, ISO
- Sh2b3 (SH2B adaptor protein 3): involved in, ISO
- C1qtnf1 (C1q and TNF related 1): involved in, IBA; ISO
- Ceacam1 (CEA cell adhesion molecule 1): involved in, ISS; ISO
- Tmx1 (thioredoxin-related transmembrane protein 1): involved in, IEA; ISO

Identifier: GO:0090331
Parent terms: is a negative regulation of platelet activation; is a negative regulation of homotypic cell-cell adhesion; is a regulation of platelet aggregation
Regulates: negatively regulates platelet aggregation
